Organism: Homo sapiens
Source: Probes & Drugs

Targets (4):
- CTSB (cathepsin B): biochemical pActivity 5.16
- CTSK (cathepsin K): biochemical pActivity 9.52
- CTSL (cathepsin L): biochemical pActivity 5.83
- CTSS (cathepsin S): biochemical pActivity 6.58

Compound: PD082405
